# intestinal epithelium

Organism: Homo sapiens
Source: Harmonizome dataset TISSUES Text-mining Tissue Protein Expression Evidence Scores
Set type: tissue
Association: protein-tissue associations from automated text-mining of biomedical literature
Measurement: association by text-mining

The endodermally-derived epithelium of the intestine varies considerably, but the absorptive epithelium of small intestine is usually implied. (BRENDA Tissue and Enzyme Source Ontology, BTO_0000781)

Genes (1643):
MUC2 MUC5B SI LCT CDX2 OCLN TFF3 TJP1 CALCOCO2 CFTR HAMP LGR5 CDX1 CD79A CCNB1 NPC1L1 ALPI TP53 ALPG ALPL ALPP APC ANPEP NOD2 CASP3
CDH1 CXCL8 TNF HEPH CLDN7 SLC11A2 CLDN1 TLR4 CDC25C MUC3A TLR5 IL1B CD4 AKT1 TGFB1 DNAH8 PTGS2 ST8SIA2 ABCB1 CDK1 SLC2A2 MUC6 BAX GOT2 MUC4
CDKN1A TFF2 SLC40A1 ABCG5 NFKBIA CLCA1 EGFR TLR2 KRT20 MYO1A ABCG8 CHEK1 MUC1 CCL20 CCND1 APOB HFE VIP SLC39A4 MTTP DPP4 ODC1 PIGR FCGRT CLDN4
JUN MYD88 SLC15A1 PCNA GCG LTF FABP6 MYLK SLC26A3 STX2 HRAS IL13 CYBRD1 NOTCH1 HNF4A ATM ATG16L1 TF SRC LAP3 FABP1 FABP2 STAT3 PYY SPDEF
INS TREH GAST FTH1 FTL CYP3A4 LYZ KRT7 NOX1 PHF13 CALM3 CALM2 CALM1 IL6 STAT6 S100G SLC9A3 TFF1 ATOH1 DCLK1 KRAS LPA ABCC2 TFRC PPARG
SLC60A2 GUCY2C CLDN3 PARP1 ANXA5 AGR2 STX1A TSLP PLS1 MUC13 DEFB4A MYO5B NRAS ABCC3 ABCG2 MYLK3 IL10 CEACAM6 DNTT SLC10A2 ICAM1 IGF1 MUC7 APOA4 TOLLIP
FN1 MTOR RETNLB MPO MUC17 CA7 SST KLF5 HJV ITGAE TNFRSF1A CSN1S1 HBEGF KLF4 WEE1 SLC2A5 H2AX SLCO2B1 KRT18 TFR2 CASP8 MAPK14 TRAC HNF1A ALB
CBLIF BCL2L1 NLRP6 SIGIRR RAC1 SLC39A5 HSPA4 EZR MAPK8 NOD1 CHGA TJP2 CASP9 RAC3 GLS TSPO DEFA5 VDR AREG CD44 RBP2 FASLG SLC3A1 NPR1 KCNQ1
IL4 REG3G SLC16A1 TLR3 SOD2 CCL11 RELA CXCL10 VIL1 HLA-B CDC25B TCN2 NR1H4 ELAVL1 ISX NHERF1 TMPRSS15 KRT8 NEUROG3 GLS2 CCL2 TRPV6 FOXA2 SLC26A6 ABCA1
CDK2 CARD17P CDC42 CCK CDK4 FGF7 STAT1 CXCL1 CAT GSTA1 MGAM CP XBP1 SLC30A4 SLC30A1 SCARB1 GATA4 NHERF2 MUC12 MEP1A ATP7A BIRC5 FCGBP GSTA4 GSTA2
SLC36A1 LEP PNLIP GSTA3 LY96 MAPK3 F11R CLDN15 DECR1 MICA SLC6A19 SLC5A6 TAC1 TLR9 CCR6 CXCL2 CCL25 SLC5A8 IKBKB EPHB2 APOA1 ACP3 PTPN2 OLFM4 FOS
MNX1 IL22 MMP9 SLFN12 CEACAM1 TAP1 IL11 SLC27A4 PLK1 GRP NTS CHI3L1 MMP7 SLC46A1 MARCKS PPY DGAT1 MSH2 XIAP SOX9 F2RL1 GP2 AQP8 ZHX2 SLC19A2
IL1A SLC19A3 LGALS4 TNFSF10 SLC5A11 NOS2 RAG1 ANXA2 PXN SLC1A5 IL5 PTEN WNT3A CASR RBP1 TPM1 CDKN2A CD1D PTPN11 CTNNB1 SLC34A2 SORBS2 CYP1A1 PLA2G1B SMAD2
MRPS7 PDZK1 CDKN1B MLH1 TJP3 GNAT3 MEP1B GPX2 NLRC4 PPIG GPX1 H3-7 ELANE H3-3B H3-3A GLP2R IL15 MUC16 SFN KRT4 LGALS3 CDC25A TICAM2 LGALS7 CD55
SMAD3 TGM2 FOXP3 SCGB1A1 A1BG ITGAM MUC20 AXIN1 DSG2 RNASEH2A GLB1 DNM2 CXCL5 CAMP CD86 TGFBR2 SAA1 MOGAT2 OVCH1 BCL10 MET HIF1A BBS2 IRGM PTPN12
AQP10 HDAC9 OTC SMAD4 GANAB BMI1 EPCAM SLC25A16 SLC30A5 PHB1 RETN STX3 GADD45A KCNN4 GATA5 TTC7A SLC51B CAV1 BIRC3 DEFA6 RNF112 COLQ ADSL PPARA CEACAM7
CLCA2 EEA1 MSI1 ENPEP IL17A STC1 REG3A ASCL2 EIF2AK3 ITLN1 P2RY2 HMOX1 AQP3 CBL PTPRD DMBT1 SDC1 GCNT3 TNFRSF1B NR1I2 FFAR2 SACK1H MUC19 IL7 CSHL1
CLCA4 MDM2 KCNE3 SLC39A1 G6PC1 STK11 SLC5A1 HMGCR PTGER4 CREB1 SLC28A2 GPX4 SLC51A BCL2 IL2 NOXA1 IHH ORMDL3 CSF2 CGN UGT1A1 PRKD1 CDC23 ST14 SOCS3
ERBB2 FUT2 GATA6 GPX5 PLAA CD36 FOXA3 CCL5 CALB1 HOPX TNFAIP3 ACTG1 MYC ARL1 PGLYRP3 ANO1 LTBR CD68 MMP2 NR3C1 TOP1 E2F4 PRKDC SDF4 MSN
CEL SLC6A4 HSD11B2 CTSE LTB4R ABCC1 PTPA ST3GAL4 GANC SAR1B RSPO1 NR3C2 SPIB JUND NOXO1 JAK2 KCNMA1 AXIN2 FOXJ1 RAD51D ACTB CHRM3 PRF1 CDC6 RAB11A
SREBF2 HSP90AA1 IL18 PLCG1 SLC44A4 TRPV5 AURKA DEFB104B ASL MS4A12 HMX2 H4C3 H4C2 H4C1 H4C6 H4C5 H4C4 H4C12 H4C11 H4C9 H4C8 H4C15 H4C14 ADCY2 PDIA3
H4C13 ITLN2 H4C16 KSR1 ERN2 ANXA10 CENPF HBG1 IL9 USP40 PRNP EFNB1 HNF1B PTGS1 ITGB1 FEM1B CCL17 UBXN2A NFKBIB ANXA13 IGFBP2 UGT1A6 REG1B FOXM1 CCL24
IRF1 MICB SPINK4 NR5A2 APOC3 A4GALT SLC23A1 CXCR3 KLRK1 PRKG2 CCR5 NT5E MYO1B CYSLTR2 CTSB DUOX2 LGALS2 ARHGAP11A DGAT2 DEFB1 AK2 HSF1 KRT3 RDX ACSL5
TUBA1A PSMC6 SLC35A2 STK36 ITGAL PI3 GAL3ST4 WNT5A GGT1 PGLYRP4 CXCR2 LAMB2 STRADA PGLYRP1 ELF3 PCSK9 SLC34A1 GSR EIF4EBP1 MYO6 RIGI HLA-DRB1 CXCL9 SLCO1B1 RDH11
ATG7 RIPK3 B2M RAG2 TLR7 CCND2 CLDN25 VCL CCL13 NONO EXOSC1 EFR3B ARG1 GIP SCARB2 RAB8A NEK6 B3GAT2 ARHGEF4 CLDN12 PTAFR CLPP ANXA4 GAPDH PDE4A
AHR GPR19 UGT1A8 BRCA1 AK6 TRPM6 KLK1 KRT12 MIR192 LPAR2 DLL1 RIPK2 APOE TCN1 ABCB4 FOXA1 LIN54 ITGA2 ILK AHCTF1 SOAT2 MECOM CSK NKX2-1 CALCA
GLDC CENPK BIRC2 CDH17 LPO CXCL3 SGK1 LTB NEDD8 CPO USE1 PTGDS TGFB2 HSPD1 LEPR KLF10 SNAP29 ID2 FSCN1 ESR1 TLR1 LALBA SPINT1 UGT1A7 ERBB3
CAB39 IGFBP3 CEBPD CRLF2 ACTN1 ARFRP1 UGT1A10 UBQLN3 TM4SF4 SNX9 IGF2 CASP7 TYMS GAA CA1 NPY RPS6KB1 DNAI2 PLA2G2A EGR1 SLC5A2 EXOC8 ATR JAG1 ASS1
LOX CCR3 CBS ARG2 NLRP3 FCER2 IGF1R MAPK9 UGT1A9 MARVELD2 UBE2F RAD51 CTSD EPHB3 MOGAT3 PTPN3 MAP4 MKI67 CD40 PTCH1 TLR6 NPS TMPRSS6 CD80 CLCN3
FFAR4 ENPP7 GUSB TNFRSF9 MAPK12 OAT ARPP21 RELB CD47 UGT1A5 TBK1 AMY2A INSR GUCA2B NPM1 HK1 P4HB UGT1A4 CALR FGF1 VCAM1 LPAR5 STK24 ESR2 AURKB
RB1 BECN1 SLC31A1 MFGE8 TFIP11 KNG1 PTH BLM IL10RA SYP SPG7 NELFCD SLC39A14 DDX11L8 DAB2 TMEM69 BMP4 REG1A SLC19A1 ANKS1B CCND3 ACTA1 GDF15 CYP27B1 NMT1
MCM2 NR1H3 SSUH2 IL11RA NUCLEOLIN ANGPT4 CHIA SAA2 ENO2 NOG SLC9A2 SLC39A8 SLC6A14 BTC HSPA1A SLC2A1 IL17F ATP11A PGLYRP2 SLPI NGF TXN CD320 RPSA HPGD
ITGB7 SLC22A1 ATP12A NKX2-3 NEK10 G6PD ATP4A FLOT1 HCAR2 GSK3B IRF3 TNIK GHRL IL17C GBP1 TGFBR1 IRAK3 RPH3AL ERN1 DNMT1 RAD21 RAP2A GGTLC1 OGDH CYLD
GORASP2 CIBAR2 HDAC1 SAR1A THY1 SLC52A3 DDX12P PPARD UNC13B USP50 PTPRH SLC3A2 MARK3 BPIFA1 MAP2K1 SLC22A5 IL33 UGCG SPINK1 ABCC4 SLC26A2 ITGA6 USH1C C3 SHH
CTSS SLCO1B3 THOC1 CLPS ST3GAL3 LRIG1 DEFB103A BEST2 CELF2 PHLDA1 IL32 STK26 IFNA1 IFNG VAMP7 DUOX1 IER5L IRS1 MME CCL7 PPARGC1B CUL1 EPN2 XRCC6 DNAH3
DZIP1L CUBN AFDN IGSF5 ARSB HLA-E PCDHGA10 VEGFA GAL3ST2 CELF1 LDLR CD63 CCL3 DSP PYCR1 FYN NDST4 MYBL2 RFX6 KRT19 IRAK1 MCM7 MAPK11 PWP2 PRKN
DNMT3B YIPF6 SLC35H1 GZMB B4GALNT2 ADGRD1 IDO1 TPTE TRPC1 ODAD4 HOXA5 SLC12A1 CEACAM5 HSP90B1 CD69 SERPINA1 LCN2 CD5 PDE6D CASP4 ACAP1 HELQ ING4 GPBAR1 HGFAC
H2BC11 ERBIN SMAD7 JAK3 CIITA FADD HES1 UGT1A3 UBE2M NFE2L2 VIPR1 IL2RA TMBIM4 RGMB LAMP1 SPHK1 CCNB3 LGALS1 MPST HPSE RNF111 TIRAP AIFM1 ABCB11 CMA1
DLL4 MMD TRAF6 SELENOS FURIN GSDMD NEDD4L OR1G1 DEFB103B PCK2 HDAC11 FGF10 EREG BBC3 P2RY6 CDX4 SERPINE1 FZD6 EIF2A SFTPC HRH2 ZNF277 CCL22 PCDHGC3 EIF2S1
CXCL11 CX3CR1 PRKG1 SLC9A1 SLC13A1 ADORA2B MAPT EHF GPR162 BAG1 PCDHG@ FRMPD2 SAP30L CILK1 STOM ACTN4 TNS1 CPS1 ITGB4 TLR8 LRP6 PCK1 CTNND1 FGF2 GOSR1
HPR TACR1 HP CDC20 CORO1C CTSA GUCA2A CASP10 MMP10 FPR1 DCHS2 MAGI1 IL31 IL22RA2 CCR2 SLC2A7 ADHFE1 PKM POR DDX11 EPB41 NFKBIZ CCR1 HMGB1 FGFR2
DSC2 MXD1 ASAH2 PROM1 CRYBG1 SULT1A1 ATP2A3 DR1 WIF1 ATOX1 TNFSF13B HTR3A DKK1 BPIFB1 RBBP6 NFKBIE GLI1 PATJ SCCPDH CDH2 NAALAD2 TERT SLC16A10 SLC8A1 BCL9L
STON1 SLC4A4 RAC2 CDA RFC2 ALDH4A1 MYO7B CLDN5 GATA3 SPRR1B MLN FUBP1 ACE FUT3 TRIM47 FPR3 EPX HTRA1 JAK1 ANXA1 SPINT2 RORC EZH2 C6orf15 AQP4
XPNPEP1 CLDN8 SCN5A TNC ZEB1 SNAP23 PKLR ENGASE SLC39A11 AFAP1L2 B3GALNT1 P2RX7 CTSL YBX3 SIRPA YES1 SEC13 IQGAP1 ITGA4 PRSS8 REL CAPN8 DDIT3 TBX21 CTSC
MGAT4C CCKBR PLAU CYP24A1 SRSF1 PRR15 CA2 ACE2 CLPX PPP2CA BAK1 YAP1 GLP1R DCTN2 HDAC3 NCAM1 MBTPS1 AVEN HMX1 EIF4E CASP6 ATG5 CADM1 FASN CCR7
KIR2DL4 MMP11 TGFB3 OGG1 SLC9A9 ZNF830 TGIF1 CANX TIMP1 ATP1A4 ATP6V0A1 DIABLO CXCR1 ATP7B MIB1 XRCC2 PMS2 LCK CHRAC1 RAP2B GJA1 LCTL SYMPK CUX1 CDHR2
TRPM7 PLK2 SLC10A1 NFIC SLC28A1 FPR2 SUPT16H POLE2 SLC35B3 GSTM2 ANAPC2 ERP29 NFIX PVR DVL1 VAMP8 CDSN LMBR1L PLIN2 STX1B GPR15 MYT1 STIM1 MYO9B FAM3D
ATF2 LAMP2 MTX2 CHRFAM7A ESYT2 CCDC8 MIF HRH4 APOBEC1 CCNJ MGAT5 MS4A3 MGAT4A FGFR3 SULT1A4 ADM SLC29A2 SLC25A26 DEFB105B GCC2 CD101 ATF6 SSTR2 CLSPN CWC15
BCL3 PIK3CA CRP TYRO3 SLC6A7 PARD6A HTR3E GAL3ST3 STRADB TAF12 AKIRIN2 CHST4 SPRR2A MIR26B PLA2G4C PTP4A1 GRPR NMBR CHFR VWA5A TCIM GSTT2 GSTT2B NMB HSD17B2
DEFB104A GAL3ST1 MAPK13 WNT9A MS4A8 NAXE NUBP2 AKR7A2 STING1 CATSPER3 EID2B SIGLEC7 ADRA2C KCNJ15 PLEKHA7 MAVS DCC ZG16 MIP KHK FLAD1 IER3 MIR215 MRPL12 NRG4
GPR135 DAZAP1 DDC TMF1 RABGAP1 ISG15 NTSR1 PIK3C3 ST6GAL1 VNN1 ABCC6 PHLPP2 PTPRJ TST ARVCF GSTP1 NQO1 ADAM19 MAGI2 STS STX16 ARSA MIR145 NXN PRKCH
SIRT6 GADD45GIP1 GSTT4 GSTT1 CCL14 CD99 ADRA2A ACAT2 PHIP GNAQ PRKD2 PRODH PKP3 DSG1 SELENOF PRKCB SOCS1 PRG1 DSE ARSH GLDN IL10RB SETD1A TPM3 CHST7
KCNG1 GNGT1 RETREG1 SLCO4C1 KRTAP11-1 MACC1 SCNN1G MEGF9 LYPLA1 SF3B4 GPR132 ZC3HC1 NISCH POFUT1 CD209 FSCN3 COMMD5 FSCN2 CENPV STK31 IER5 TGFB1I1 ADH7 GGNBP2 MIR27B
TNFAIP2 SLC9A8 POLN SIM2 MSL3 RSPO2 ATF5 TBL1XR1 CCNB1IP1 POLQ PRSS22 HACE1 ITPRID2 GTF2H1 CHPF2 BCOR CDC7 YWHAG TRAPPC4 STAG2 CCL23 RTP1 SFRP5 CRIPT CUL4A
MSL2 AQP9 E2F3 RCHY1 UBD RBFOX2 MOB1A PTK6 WTAP PIP SKIC3 SCNN1B NSD3 SMC3 ADAM17 PSMD4 SLC13A2 PRDX4 CXXC4 TOP3A GALNT6 IL22RA1 CABLES1 ZNF484 SNX1
PSMC1 SYDE1 HMGN5 VANGL2 CSTL1 RHBDF1 RAD50 SNX18 TRO RPS26 SRPK2 DIXDC1 IGHG2 HNRNPH2 MMP26 WDR62 ANAPC5 NEK2 USP28 CENPB RAD51C KAT2A PCSK5 ERCC1 TMEM259
SLC5A4 HMGB3 TNNT1 ZFTRAF1 PNKP QTRT1 UNC13C MGAT1 CCAR1 SIRT5 TAMALIN CCN4 BHLHE41 SLC25A15 GCC1 PPM1G OBSL1 CLK1 HSD17B3 TOM1L1 NDFIP2 PPP1R9B BRINP3 MAP2 SLC7A8
ASPM MSH3 MIR346 ABCC11 OTOG KRT14 TFAP4 SP100 ATP6V1A NMT2 B4GALT4 FGGY TSC22D3 DUSP12 MDC1 HDAC6 GPR32 IL33R AQP7 TROAP CCDC80 ADAMTSL3 HIBCH AIM2 CD3D
RAB34 CKAP2 SYT2 EDEM1 HSD17B1P1 AIRE SULT1A2 PTGR1 IL17RC LRRC26 ZNF143 PRAMEF10 NAP1L1 RAB3D SLCO2A1 LTBP4 CHST5 BEST4 INPP1 GTSE1 SMARCC2 BUB1B KLB TNPO1 IL24
RECQL5 IFI35 HNMT BCAS1 CCNB2 TEK CUL4B DTL ABCC12 FUT6 IFI6 CUL7 AGR3 SULT1B1 MUS81 BARD1 HDAC8 GFI1 BANP ALG6 PARD3B MYO5C HELZ MGAT4B CYP3A7
MGST1 KIF3B LGALS7B SCNN1D DDI2 SULT4A1 SLC7A3 IL17RE CTNNAL1 ICAM3 RCC1 GPC5 DBF4 CD59 NEU2 ADAM9 FOXO3 KIF11 MAD2L1P1 HPGDS ZNHIT2 NMNAT2 MID1 AQP5 IFITM2
CHRDL1 MMUT IL27RA ITGA3 IRF5 UBN1 JAG2 BCAR1 IPO13 CYP4F3 DOK1 STRAP GEN1 ANGPTL4 GADD45G GSTM1 SDR9C7 SUN1 MAPK4 PMVK TRIM33 TICAM1 SON BUB3 FGF19
SMC1A SREBF1 ALOX15 GCNT2 MYCL COLEC10 FOXP4 MYSM1 RBPJ TNFSF9 FCAR NUDT3 ATP8B1 SSTR5 SH3BP5 SERPINB4 EPO MAP3K9 HNRNPC PDZK1IP1 MIR98 HGF JUNB ZNF350 PDX1
FZR1 ABI1 CCL28 REEP1 ALK SLC25A29 GNA13 WRN CYP4F2 GCNT4 RAB25 ACTR2 KAT8 SKP2 ITGA1 SFRP2 MAD2L1 SERPINA4 AFF1 NAT10 SGK3 PTGES STMN1 ARL2 JUP
ITGA9 CEP55 MMP28 CNN1 LONP1 RBPMS CBFA2T3 NNT TMEM38A BAMBI ABCC13 PMEPA1 HOMER3 CCT7 DDIT4 PLCB2 DOK3 DENR CA4 IDI1 SAG CEMIP KIFAP3 EDN3 RCCD1
F2RL3 HBE1 SLC1A4 CYP26C1 C1orf174 MAN2A1 FANCD2 TEP1 NPC2 VAV2 RPL11 SLC5A12 ALYREF SCGB2A1 PAX6 RPLP1 PIGA SCP2
